GO term: focal adhesion
Species: Homo sapiens
Database: Gene Ontology annotations
Description: A cell-substrate junction that anchors the cell to the extracellular matrix and that forms a point of termination of actin filaments. In insects focal adhesion has also been referred to as hemi-adherens junction (HAJ).
Identifier: GO:0005925
Synonyms: connecting hemi-adherens junction; focal contact; HAJ; hemi-adherens junction
Parent terms: is a cell-substrate junction
Aspect: cellular component
Evidence codes: HDA high-throughput direct assay; IBA biological aspect of ancestor; IDA direct assay; IEA electronic annotation; IMP mutant phenotype; ISS sequence or structural similarity; NAS non-traceable author statement; TAS traceable author statement

Genes annotated directly (350):
- ACTB: located in, HDA (part of fibroblast) PMID:21423176
- ACTC1: located in, HDA (part of fibroblast) PMID:21423176
- ACTG1: located in, ISS
- ACTN1: located in, IDA (part of fibroblast) PMID:11223950; IMP PMID:16807302; HDA (part of fibroblast) PMID:21423176; IEA
- ACTN2: located in, IMP PMID:16807302; IEA
- ACTN3: located in, IMP PMID:16807302
- ACTN4: located in, HDA (part of fibroblast) PMID:21423176
- ACTR2: located in, HDA (part of fibroblast) PMID:21423176
- ACTR3: located in, HDA (part of fibroblast) PMID:21423176
- ADAM10: located in, HDA (part of fibroblast) PMID:21423176
- ADAM17: colocalizes with, IDA PMID:14970227
- ADAM9: located in, HDA (part of fibroblast) PMID:21423176
- ADD1: located in, HDA (part of fibroblast) PMID:21423176
- ADGRE5: located in, HDA (part of fibroblast) PMID:21423176
- AFAP1 (actin filament associated protein 1): located in, HDA (part of fibroblast) PMID:21423176
- AHNAK: located in, HDA (part of fibroblast) PMID:21423176
- AKAP12 (A-kinase anchoring protein 12): located in, HDA (part of fibroblast) PMID:21423176
- ALCAM: located in, HDA (part of fibroblast) PMID:21423176
- ALOX15B: located in, IDA PMID:12704195; IEA
- ANXA1: located in, HDA (part of fibroblast) PMID:21423176
- ANXA5: located in, HDA (part of fibroblast) PMID:21423176
- ANXA6: located in, HDA (part of fibroblast) PMID:21423176
- ARF1: located in, HDA (part of fibroblast) PMID:21423176
- ARF6: located in, HDA (part of fibroblast) PMID:21423176
- ARHGAP22: located in, HDA (part of fibroblast) PMID:21423176
- ARHGAP24: is active in, IBA | located in, IEA
- ARHGEF2: located in, HDA (part of fibroblast) PMID:21423176
- ARHGEF7: located in, HDA (part of fibroblast) PMID:21423176; IEA
- ARPC1B: located in, HDA (part of fibroblast) PMID:21423176
- ARPC2: located in, HDA (part of fibroblast) PMID:21423176; IEA
- ARPC3: located in, HDA (part of fibroblast) PMID:21423176
- ARPC5: located in, HDA (part of fibroblast) PMID:21423176
- ARPC5L: located in, HDA (part of fibroblast) PMID:21423176
- ASAP3: is active in, IBA | located in, IDA PMID:18400762; IEA
- ATP6V0C: located in, HDA (part of fibroblast) PMID:21423176
- AVIL: located in, IDA PMID:29058690; IEA
- B2M: located in, HDA (part of fibroblast) PMID:21423176
- BCAR1: is active in, IBA | located in, IDA; IDA PMID:21245381; ISS; IEA
- BLOC1S6: is active in, IBA; IEA
- BSG: located in, HDA (part of fibroblast) PMID:21423176
- CALR: located in, HDA (part of fibroblast) PMID:21423176
- CAP1: located in, HDA (part of fibroblast) PMID:21423176
- CAPN1 (calpain 1): located in, HDA (part of fibroblast) PMID:21423176
- CAPN2: located in, HDA (part of fibroblast) PMID:21423176; IEA
- CAPN5: located in, HDA (part of fibroblast) PMID:21423176
- CASK: located in, HDA (part of fibroblast) PMID:21423176
- CASS4: located in, IDA PMID:18256281; IEA
- CAT: located in, HDA (part of fibroblast) PMID:21423176
- CAV1: colocalizes with, IDA (part of microvascular endothelial cell) PMID:12091389; IBA; IEA | located in, HDA (part of fibroblast) PMID:21423176
- CAV2: colocalizes with, IDA (part of microvascular endothelial cell) PMID:12091389; IBA; IEA
- CAV3: colocalizes with, IBA
- CD151: located in, HDA (part of fibroblast) PMID:21423176
- CD44: located in, HDA (part of fibroblast) PMID:21423176
- CD46: located in, HDA (part of fibroblast) PMID:21423176
- CD59: located in, HDA (part of fibroblast) PMID:21423176
- CD81 (CD81 molecule): located in, HDA (part of fibroblast) PMID:21423176
- CD9: located in, HDA (part of fibroblast) PMID:21423176
- CD99: located in, HDA (part of fibroblast) PMID:21423176
- CD99L2: located in, HDA (part of fibroblast) PMID:21423176
- CDC42: located in, HDA (part of fibroblast) PMID:21423176
- CDC42EP1: located in, HDA (part of fibroblast) PMID:21423176
- CDH13: located in, HDA (part of fibroblast) PMID:21423176
- CDH2: located in, HDA (part of fibroblast) PMID:21423176
- CFL1: located in, HDA (part of fibroblast) PMID:21423176; IDA PMID:29162887
- CHP1 (calcineurin like EF-hand protein 1): located in, HDA (part of fibroblast) PMID:21423176
- CLASP1: colocalizes with, IDA (part of epithelial cell) PMID:24859005
- CLASP2: colocalizes with, IDA (part of epithelial cell) PMID:24859005
- CLTC: located in, HDA (part of fibroblast) PMID:21423176
- CNN1: located in, HDA (part of fibroblast) PMID:21423176
- CNN2: located in, HDA (part of fibroblast) PMID:21423176
- CNN3: located in, HDA (part of fibroblast) PMID:21423176
- CORO1B (coronin 1B): located in, HDA (part of fibroblast) PMID:21423176
- CORO1C: located in, HDA (part of fibroblast) PMID:21423176
- CORO2B: located in, IDA PMID:29162887; IEA
- CPNE3 (copine 3): located in, IDA PMID:20010870; IEA
- CSPG4: located in, HDA (part of fibroblast) PMID:21423176
- CSRP1: located in, HDA (part of fibroblast) PMID:21423176
- CSRP2: located in, HDA (part of fibroblast) PMID:21423176
- CTNNA1: located in, HDA (part of fibroblast) PMID:21423176
- CTNNB1: located in, HDA (part of fibroblast) PMID:21423176
- CTTN: colocalizes with, IEA | located in, HDA (part of fibroblast) PMID:21423176; IEA
- CYFIP1: located in, HDA (part of fibroblast) PMID:21423176
- DAB2: located in, HDA (part of fibroblast) PMID:21423176
- DAG1: colocalizes with, IDA PMID:18341635 | located in, HDA (part of fibroblast) PMID:21423176; IEA
- DDR2: located in, HDA (part of fibroblast) PMID:21423176
- DLC1: is active in, IBA | located in, IDA PMID:16951145; IDA PMID:17190795; IEA
- DNM2: located in, HDA (part of fibroblast) PMID:21423176
- DOCK7: located in, HDA (part of fibroblast) PMID:21423176
- DPP4: located in, HDA (part of fibroblast) PMID:21423176
- DST (dystonin): is active in, IBA | located in, HDA (part of fibroblast) PMID:21423176
- EFNA1: is active in, IDA PMID:10655584
- EFNB2: located in, HDA (part of fibroblast) PMID:21423176
- EGFR: located in, HDA (part of fibroblast) PMID:21423176
- EHD3: located in, HDA (part of fibroblast) PMID:21423176
- ENAH: is active in, IBA | located in, IDA; HDA (part of fibroblast) PMID:21423176; IEA
- ENG: located in, HDA (part of fibroblast) PMID:21423176
- EPB41L2: located in, HDA (part of fibroblast) PMID:21423176
- EPHA2 (EPH receptor A2): located in, IDA PMID:10655584; HDA (part of fibroblast) PMID:21423176; IEA
- EVL: is active in, IBA | located in, ISS
- EZR: colocalizes with, IDA PMID:21282464 | located in, HDA (part of fibroblast) PMID:21423176
- FAM107A (family with sequence similarity 107 member A): located in, IDA PMID:20543869; IEA
- FAP (fibroblast activation protein alpha): located in, HDA (part of fibroblast) PMID:21423176
- FAT1 (FAT atypical cadherin 1): located in, HDA (part of fibroblast) PMID:21423176
- FBLIM1: is active in, IBA | located in, IDA; IDA (part of keratinocyte) PMID:18528435; HDA (part of fibroblast) PMID:21423176; IEA
- FBLN7: located in, HDA (part of fibroblast) PMID:21423176
- FERMT1: is active in, IBA | located in, IDA (part of keratinocyte) PMID:18528435; IEA
- FERMT2: is active in, IBA | located in, IDA; IDA (part of keratinocyte) PMID:18528435; IDA PMID:21325030; HDA (part of fibroblast) PMID:21423176; 3 more
- FES: located in, IDA PMID:18046454; IEA
- FGFR3: colocalizes with, TAS PMID:15748888
- FHL1: located in, HDA (part of fibroblast) PMID:21423176
- FHL2: located in, IDA; HDA (part of fibroblast) PMID:21423176
- FHL3: located in, HDA (part of fibroblast) PMID:21423176
- FLNA: located in, HDA (part of fibroblast) PMID:21423176
- FLNB: located in, HDA (part of fibroblast) PMID:21423176; IEA
- FLNC (filamin C): located in, HDA (part of fibroblast) PMID:21423176
- FLOT1: located in, HDA (part of fibroblast) PMID:21423176
- FLOT2: located in, HDA (part of fibroblast) PMID:21423176
- FLRT1: colocalizes with, ISS; IEA | located in, IEA
- FLRT2: colocalizes with, ISS; IEA | located in, HDA (part of fibroblast) PMID:21423176; IEA
- FLRT3: colocalizes with, IEA | located in, IEA
- FLT1 (fms related receptor tyrosine kinase 1): located in, HDA (part of fibroblast) PMID:21423176
- FOCAD: located in, IDA PMID:22427331; IEA
- FZD1: located in, HDA (part of fibroblast) PMID:21423176
- FZD2: located in, HDA (part of fibroblast) PMID:21423176
- G3BP1: located in, HDA (part of fibroblast) PMID:21423176
- GDI2: located in, HDA (part of fibroblast) PMID:21423176
- GIT1: located in, IDA; HDA (part of fibroblast) PMID:21423176; IEA
- GIT2: located in, HDA (part of fibroblast) PMID:21423176
- GJA1: located in, HDA (part of fibroblast) PMID:21423176
- GNA12: located in, HDA (part of fibroblast) PMID:21423176
- GNA13: located in, HDA (part of fibroblast) PMID:21423176
- GNB2: located in, HDA (part of fibroblast) PMID:21423176
- GRB7: located in, IDA PMID:10893408; IDA PMID:12021278; IEA
- GSN: colocalizes with, IEA | located in, HDA (part of fibroblast) PMID:21423176
- HACD3: located in, HDA (part of fibroblast) PMID:21423176
- HCK: located in, IMP PMID:11904303; IEA
- HMGA1: located in, HDA (part of fibroblast) PMID:21423176
- HNRNPK: located in, HDA (part of fibroblast) PMID:21423176
- HSP90B1: located in, HDA (part of fibroblast) PMID:21423176
- HSPA1A: located in, HDA (part of fibroblast) PMID:21423176
- HSPA1B (heat shock protein family A (Hsp70) member 1B): located in, HDA (part of fibroblast) PMID:21423176
- HSPA5: located in, HDA (part of fibroblast) PMID:21423176
- HSPA8: located in, HDA (part of fibroblast) PMID:21423176
- HSPA9: located in, HDA (part of fibroblast) PMID:21423176
- HSPB1: located in, HDA (part of fibroblast) PMID:21423176
- HSPG2: located in, HDA (part of fibroblast) PMID:21423176
- HYOU1: located in, HDA (part of fibroblast) PMID:21423176
- ICAM1: located in, HDA (part of fibroblast) PMID:21423176
- IGF2R: located in, HDA (part of fibroblast) PMID:21423176
- ILK: is active in, IBA | located in, IDA; HDA (part of fibroblast) PMID:21423176; IDA PMID:30254023; NAS PMID:35089438; 1 more
- IQGAP1: located in, HDA (part of fibroblast) PMID:21423176; IEA
- ITGA1: located in, IDA (part of foreskin fibroblast) PMID:11518510; HDA (part of fibroblast) PMID:21423176
- ITGA11: located in, IDA (part of foreskin fibroblast) PMID:11518510; HDA (part of fibroblast) PMID:21423176
- ITGA2: located in, IDA (part of foreskin fibroblast) PMID:11518510; HDA (part of fibroblast) PMID:21423176; IEA
- ITGA3: located in, HDA (part of fibroblast) PMID:21423176
- ITGA4: located in, HDA (part of fibroblast) PMID:21423176
- ITGA5: colocalizes with, IDA PMID:14970227 | located in, IDA PMID:17158881; HDA (part of fibroblast) PMID:21423176; IDA PMID:29162887; IEA
- ITGA6: located in, HDA (part of fibroblast) PMID:21423176
- ITGA8: located in, HDA (part of fibroblast) PMID:21423176
- ITGAV: located in, IDA; IDA PMID:17158881; HDA (part of fibroblast) PMID:21423176; IDA PMID:25063885; 2 more
- ITGB1 (integrin subunit beta 1): colocalizes with, IDA PMID:14970227 | is active in, IBA | located in, IDA; IDA PMID:12417594; IDA PMID:17158881; HDA (part of fibroblast) PMID:21423176; 3 more
- ITGB3: is active in, IBA | located in, HDA (part of fibroblast) PMID:21423176; IDA (part of fibroblast) PMID:23023225; IDA PMID:25063885; IEA
- ITGB5: is active in, IBA | located in, HDA (part of fibroblast) PMID:21423176
- ITGB6: is active in, IBA | located in, IDA PMID:17158881; IEA
- JAK1: located in, HDA (part of fibroblast) PMID:21423176
- JUP: located in, HDA (part of fibroblast) PMID:21423176
- KIF23: located in, HDA (part of fibroblast) PMID:21423176
- KRAS: located in, HDA (part of fibroblast) PMID:21423176
- L1CAM: located in, HDA (part of fibroblast) PMID:21423176
- LAMTOR3: located in, HDA (part of fibroblast) PMID:21423176
- LAP3: located in, HDA (part of fibroblast) PMID:21423176
- LASP1: is active in, IBA | located in, HDA (part of fibroblast) PMID:21423176; IEA
- LAYN: located in, HDA (part of fibroblast) PMID:21423176
- LCP1: located in, IMP PMID:16636079
- LIMA1: located in, IDA; IDA PMID:10618726; HDA (part of fibroblast) PMID:21423176; IDA PMID:24694988; 1 more
- LIMD1 (LIM domain containing 1): located in, IDA; IDA PMID:18439753; IEA
- LIMS1: colocalizes with, IDA PMID:19117955 | is active in, IBA | located in, IDA (part of epithelial cell) PMID:20926685; IDA PMID:21390327; HDA (part of fibroblast) PMID:21423176; NAS PMID:35089438; 1 more
- LIMS2: is active in, IBA | located in, IDA; HDA (part of fibroblast) PMID:21423176; NAS PMID:35089438; IEA
- LMO7: located in, HDA (part of fibroblast) PMID:21423176
- LPP: is active in, IBA | located in, HDA (part of fibroblast) PMID:21423176
- LPXN: is active in, IBA | located in, IDA; IDA PMID:18451096; IDA PMID:18497331; IDA PMID:20543562; 1 more
- LRP1: located in, HDA (part of fibroblast) PMID:21423176
- MAP2K1: located in, TAS PMID:19565474; IEA
- MAP2K2: located in, TAS PMID:19565474; IEA
- MAP4K4: located in, IDA (part of keratinocyte) PMID:25490267
- MAPK1: located in, TAS PMID:19565474; IEA
- MAPK3: located in, TAS PMID:19565474; IEA
- MAPRE1: located in, IDA (part of keratinocyte) PMID:25490267
- MAPRE2: located in, IDA (part of keratinocyte) PMID:25490267; IEA
- MARCKS: located in, HDA (part of fibroblast) PMID:21423176
- MCAM: located in, HDA (part of fibroblast) PMID:21423176
- MISP: colocalizes with, IMP PMID:23509069 | located in, IDA; IMP PMID:23574715; IEA
- MME: located in, HDA (part of fibroblast) PMID:21423176
- MMP14: located in, HDA (part of fibroblast) PMID:21423176
- MPRIP: located in, HDA (part of fibroblast) PMID:21423176
- MPZL1: located in, HDA (part of fibroblast) PMID:21423176
- MRC2: located in, HDA (part of fibroblast) PMID:21423176
- MSN: colocalizes with, IDA PMID:21282464 | located in, HDA (part of fibroblast) PMID:21423176
- MYH9: colocalizes with, ISS; IEA
- NCKAP1: located in, HDA (part of fibroblast) PMID:21423176
- NCSTN: located in, HDA (part of fibroblast) PMID:21423176
- NECTIN2: located in, HDA (part of fibroblast) PMID:21423176
- NEDD9: located in, IDA PMID:19103205; IDA PMID:19275884; IEA
- NEXN: is active in, IBA | located in, HDA (part of fibroblast) PMID:21423176
- NFASC: located in, HDA (part of fibroblast) PMID:21423176
- NHERF2: located in, HDA (part of fibroblast) PMID:21423176
- NPM1: located in, HDA (part of fibroblast) PMID:21423176
- NRP1: is active in, IBA | located in, HDA (part of fibroblast) PMID:21423176; IDA PMID:24863063; IEA
- NUMB: located in, HDA (part of fibroblast) PMID:21423176
- P4HB: located in, HDA (part of fibroblast) PMID:21423176
- PABPC1: located in, HDA (part of fibroblast) PMID:21423176
- PACSIN2: located in, HDA (part of fibroblast) PMID:21423176
- PAK4: located in, HDA (part of fibroblast) PMID:21423176
- PALLD: located in, IDA PMID:17322171; HDA (part of fibroblast) PMID:21423176; IEA
- PARVA: is active in, IBA | located in, IDA; IDA PMID:11331308; HDA (part of fibroblast) PMID:21423176; IDA PMID:29162887; 2 more
- PARVB: is active in, IBA | located in, IDA PMID:22869380; NAS PMID:35089438; IEA
- PARVG: is active in, IBA | located in, IEA
- PCBP2: located in, HDA (part of fibroblast) PMID:21423176
- PDCD6IP: located in, HDA (part of fibroblast) PMID:21423176
- PDGFRB: located in, HDA (part of fibroblast) PMID:21423176
- PDIA3: located in, HDA (part of fibroblast) PMID:21423176
- PDLIM1: located in, HDA (part of fibroblast) PMID:21423176
- PEAK1: is active in, IBA | located in, IDA; IDA PMID:20534451; IDA PMID:23105102; IEA
- PFN1: located in, HDA (part of fibroblast) PMID:21423176
- PGM5: located in, IDA PMID:8175905
- PHLDB2: colocalizes with, IDA (part of epithelial cell) PMID:24859005
- PI4KA: located in, HDA (part of fibroblast) PMID:21423176
- PIP5K1A: located in, HDA (part of fibroblast) PMID:21423176
- PIP5K1C: located in, TAS PMID:19889969; IEA
- PLAU: located in, HDA (part of fibroblast) PMID:21423176
- PLAUR (plasminogen activator, urokinase receptor): located in, HDA (part of fibroblast) PMID:21423176
- PLEC: is active in, IBA | located in, IDA; HDA (part of fibroblast) PMID:21423176
- PPFIBP1: located in, HDA (part of fibroblast) PMID:21423176
- PPIA: located in, HDA (part of fibroblast) PMID:21423176
- PPIB: located in, HDA (part of fibroblast) PMID:21423176
- PPP1CB: located in, HDA (part of fibroblast) PMID:21423176
- PPP1CC: located in, HDA (part of fibroblast) PMID:21423176
- PPP1R12A (protein phosphatase 1 regulatory subunit 12A): located in, HDA (part of fibroblast) PMID:21423176
- PRAG1: located in, IDA; IDA PMID:27116701; IEA
- PRKAR2A: located in, HDA (part of fibroblast) PMID:21423176
- PROCR: located in, HDA (part of fibroblast) PMID:21423176
- PTK2 (protein tyrosine kinase 2): is active in, IBA | located in, IDA; IDA PMID:10655584; IDA PMID:15855171; IDA PMID:23574715; 1 more
- PTK2B: is active in, IBA | located in, IDA PMID:18765415; IEA
- PTK7: located in, HDA (part of fibroblast) PMID:21423176
- PTPN11: is active in, IDA PMID:10655584
- PVR: located in, HDA (part of fibroblast) PMID:21423176
- PXN: is active in, IBA | located in, IDA; IDA PMID:12686598; IDA PMID:20086044; HDA (part of fibroblast) PMID:21423176; 4 more
- RAB10: located in, HDA (part of fibroblast) PMID:21423176
- RAB21: located in, HDA (part of fibroblast) PMID:21423176
- RAC1: located in, HDA (part of fibroblast) PMID:21423176
- RAC2: located in, HDA (part of fibroblast) PMID:21423176
- RALA: located in, HDA (part of fibroblast) PMID:21423176
- RDX (radixin): colocalizes with, IDA PMID:21282464 | located in, HDA (part of fibroblast) PMID:21423176
- RHOA: located in, HDA (part of fibroblast) PMID:21423176
- RHOB: located in, HDA (part of fibroblast) PMID:21423176
- RHOG: located in, HDA (part of fibroblast) PMID:21423176
- RHOU: located in, IDA PMID:26598620; IEA
- RND3: located in, HDA (part of fibroblast) PMID:21423176
- RPL10A: located in, HDA (part of fibroblast) PMID:21423176
- RPL12: located in, HDA (part of fibroblast) PMID:21423176
- RPL13A: located in, HDA (part of fibroblast) PMID:21423176
- RPL18: located in, HDA (part of fibroblast) PMID:21423176
- RPL19: located in, HDA (part of fibroblast) PMID:21423176
- RPL22: located in, HDA (part of fibroblast) PMID:21423176
- RPL23 (ribosomal protein L23): located in, HDA (part of fibroblast) PMID:21423176
- RPL27: located in, HDA (part of fibroblast) PMID:21423176
- RPL3: located in, HDA (part of fibroblast) PMID:21423176
- RPL30: located in, HDA (part of fibroblast) PMID:21423176
- RPL31: located in, HDA (part of fibroblast) PMID:21423176
- RPL37A: located in, HDA (part of fibroblast) PMID:21423176
- RPL38: located in, HDA (part of fibroblast) PMID:21423176
- RPL4: located in, HDA (part of fibroblast) PMID:21423176
- RPL5: located in, HDA (part of fibroblast) PMID:21423176
- RPL6: located in, HDA (part of fibroblast) PMID:21423176
- RPL7 (ribosomal protein L7): located in, HDA (part of fibroblast) PMID:21423176
- RPL7A: located in, HDA (part of fibroblast) PMID:21423176
- RPL8: located in, HDA (part of fibroblast) PMID:21423176
- RPL9: located in, HDA (part of fibroblast) PMID:21423176
- RPLP0: located in, HDA (part of fibroblast) PMID:21423176
- RPLP1: located in, HDA (part of fibroblast) PMID:21423176
- RPLP2: located in, HDA (part of fibroblast) PMID:21423176
- RPS10: located in, HDA (part of fibroblast) PMID:21423176
- RPS11: located in, HDA (part of fibroblast) PMID:21423176
- RPS13: located in, HDA (part of fibroblast) PMID:21423176
- RPS14: located in, HDA (part of fibroblast) PMID:21423176
- RPS15: located in, HDA (part of fibroblast) PMID:21423176
- RPS16: located in, HDA (part of fibroblast) PMID:21423176
- RPS17: located in, HDA (part of fibroblast) PMID:21423176
- RPS18: located in, HDA (part of fibroblast) PMID:21423176
- RPS19: located in, HDA (part of fibroblast) PMID:21423176
- RPS2: located in, HDA (part of fibroblast) PMID:21423176
- RPS29: located in, HDA (part of fibroblast) PMID:21423176
- RPS3: located in, HDA (part of fibroblast) PMID:21423176
- RPS3A: located in, HDA (part of fibroblast) PMID:21423176
- RPS4X: located in, HDA (part of fibroblast) PMID:21423176
- RPS5: located in, HDA (part of fibroblast) PMID:21423176
- RPS7: located in, HDA (part of fibroblast) PMID:21423176
- RPS8: located in, HDA (part of fibroblast) PMID:21423176
- RPS9: located in, HDA (part of fibroblast) PMID:21423176
- RRAS: located in, HDA (part of fibroblast) PMID:21423176
- RRAS2: located in, HDA (part of fibroblast) PMID:21423176
- RSU1: located in, IDA (part of epithelial cell) PMID:20926685
- S100A7: located in, NAS PMID:12839573
- SCARB2: located in, HDA (part of fibroblast) PMID:21423176
- SCARF2: located in, HDA (part of fibroblast) PMID:21423176
- SDC4: is active in, IBA | located in, IEA
- SLC4A2: located in, HDA (part of fibroblast) PMID:21423176
- SLC9A1: located in, HDA (part of fibroblast) PMID:21423176
- SLC9A5: located in, IDA PMID:24006492; IEA
- SNAP23 (synaptosome associated protein 23): located in, HDA (part of fibroblast) PMID:21423176
- SNTB1: located in, HDA (part of fibroblast) PMID:21423176
- SNTB2: located in, HDA (part of fibroblast) PMID:21423176
- SORBS1: located in, IDA; IEA
- SORBS3: colocalizes with, IDA PMID:9885244 | located in, HDA (part of fibroblast) PMID:21423176
- SPRY4: located in, HDA (part of fibroblast) PMID:21423176
- STX16: located in, HDA (part of fibroblast) PMID:21423176
- SVIL: located in, HDA (part of fibroblast) PMID:21423176
- SYNE2: located in, IDA PMID:15671068; IEA
- SYNPO2: located in, IDA PMID:20554076; HDA (part of fibroblast) PMID:21423176; IEA
- TES: located in, IDA; HDA (part of fibroblast) PMID:21423176; IEA
- TGFB1I1: is active in, IBA | located in, IDA; HDA (part of fibroblast) PMID:21423176; IEA
- TGM2: located in, HDA (part of fibroblast) PMID:21423176
- THSD1: located in, IMP PMID:27895300; IEA
- THY1 (Thy-1 cell surface antigen): located in, HDA (part of fibroblast) PMID:21423176
- TLN1: is active in, IBA | located in, IDA; IDA PMID:15070891; HDA (part of fibroblast) PMID:21423176; IMP (part of lung endothelial cell) PMID:26923917; 2 more
- TLN2: is active in, IBA | located in, IDA; HDA (part of fibroblast) PMID:21423176; IEA
- TNC: located in, HDA (part of fibroblast) PMID:21423176
- TNS1: is active in, IBA | located in, IDA; IDA PMID:11023826; HDA (part of fibroblast) PMID:21423176; IEA
- TNS2: is active in, IBA | located in, IDA PMID:16951145; HDA (part of fibroblast) PMID:21423176; IDA PMID:22019427; IEA
- TNS3: is active in, IBA | located in, IDA; HDA (part of fibroblast) PMID:21423176; IEA
- TNS4: is active in, IBA | located in, IDA PMID:17190795; IEA
- TPM4: located in, HDA (part of fibroblast) PMID:21423176
- TRIOBP: located in, HDA (part of fibroblast) PMID:21423176
- TRIP6: is active in, IBA | located in, IDA; IDA PMID:14688263; HDA (part of fibroblast) PMID:21423176; IEA
- TSPAN4: located in, HDA (part of fibroblast) PMID:21423176
- TSPAN9: located in, HDA (part of fibroblast) PMID:21423176
- TWF1: located in, HDA (part of fibroblast) PMID:21423176
- VASP: is active in, IBA | located in, IDA; HDA (part of fibroblast) PMID:21423176; IEA
- VCL: is active in, IBA | located in, IDA; IDA PMID:15070891; IDA PMID:20086044; HDA (part of fibroblast) PMID:21423176; 4 more
- VIM: located in, HDA (part of fibroblast) PMID:21423176
- XIRP1: colocalizes with, IMP PMID:15454575; IBA
- XIRP2: colocalizes with, IMP PMID:15454575; IBA
- YES1 (YES proto-oncogene 1, Src family tyrosine kinase): located in, HDA (part of fibroblast) PMID:21423176
- YWHAB: located in, HDA (part of fibroblast) PMID:21423176
- YWHAE: located in, HDA (part of fibroblast) PMID:21423176
- YWHAG: located in, HDA (part of fibroblast) PMID:21423176
- YWHAQ: located in, HDA (part of fibroblast) PMID:21423176
- YWHAZ: located in, HDA (part of fibroblast) PMID:21423176
- ZNF185: located in, IDA; IEA
- ZYX: is active in, IBA | located in, IDA; IDA PMID:12417594; IDA PMID:18297730; HDA (part of fibroblast) PMID:21423176; 1 more

Genes annotated directly: located in, IEA (33):
- AJUBA (ajuba LIM protein)
- AMBRA1 (autophagy and beclin 1 regulator 1)
- APBB1IP (amyloid beta precursor protein binding family B member 1 interacting protein)
- ARHGAP26 (Rho GTPase activating protein 26)
- ARHGAP31 (Rho GTPase activating protein 31)
- ATAT1 (alpha tubulin acetyltransferase 1)
- CBL (Cbl proto-oncogene)
- CYBA (cytochrome b-245 alpha chain)
- DCTN4 (dynactin subunit 4)
- DIXDC1 (DIX domain containing 1)
- EPB41L5 (erythrocyte membrane protein band 4.1 like 5)
- FLII (FLII actin remodeling protein)
- GAK (cyclin G associated kinase)
- ITGA2B (integrin subunit alpha 2b)
- LIMK1 (LIM domain kinase 1)
- NHS (NHS actin remodeling regulator)
- NOX4 (NADPH oxidase 4)
- NPHS1 (NPHS1 adhesion molecule, nephrin)
- PAK1 (p21 (RAC1) activated kinase 1)
- PDPK1 (3-phosphoinositide dependent protein kinase 1)
- PIK3R2 (phosphoinositide-3-kinase regulatory subunit 2)
- PRUNE1 (prune exopolyphosphatase 1)
- PTPN12 (protein tyrosine phosphatase non-receptor type 12)
- SDCBP (syndecan binding protein)
- SH3KBP1 (SH3 domain containing kinase binding protein 1)
- SHC1 (SHC adaptor protein 1)
- SORBS2 (sorbin and SH3 domain containing 2)
- SSH2 (slingshot protein phosphatase 2)
- STARD8 (StAR related lipid transfer domain containing 8)
- TEK (TEK receptor tyrosine kinase)
- TRIM15 (tripartite motif containing 15)
- WASF1 (WASP family member 1)
- ZFYVE21 (zinc finger FYVE-type containing 21)

Genes annotated directly: located in, ISS; IEA (7):
- BCAR3 (BCAR3 adaptor protein, NSP family member)
- PTPRC (protein tyrosine phosphatase receptor type C)
- TRPV4 (transient receptor potential cation channel subfamily V member 4)
- ADGRB1 (adhesion G protein-coupled receptor B1)
- SLC6A4 (solute carrier family 6 member 4)
- SRC (SRC proto-oncogene, non-receptor tyrosine kinase)
- PTPRA (protein tyrosine phosphatase receptor type A)

Genes annotated directly: is active in, IBA (7):
- ITGB7 (integrin subunit beta 7)
- ITGBL1 (integrin subunit beta like 1)
- ITGB4 (integrin subunit beta 4)
- ITGB8 (integrin subunit beta 8)
- ITGB2 (integrin subunit beta 2)
- EFS (embryonal Fyn-associated substrate)
- PEAK3 (PEAK family member 3)

Genes annotated directly: located in, IDA (6):
- AIF1L (allograft inflammatory factor 1 like)
- MTSS2 (MTSS I-BAR domain containing 2)
- PDLIM2 (PDZ and LIM domain 2)
- PDLIM7 (PDZ and LIM domain 7)
- PPFIA1 (PPFI scaffold protein A1)
- RAET1E (retinoic acid early transcript 1E)

Shown not to apply (5):
- CORO1C : colocalizes with, IDA PMID:19913511
- ITGB1BP1 (integrin subunit beta 1 binding protein 1): located in, IDA PMID:11919189; IDA PMID:12473654
- LAYN : located in, ISS
- NME2 (NME/NM23 nucleoside diphosphate kinase 2): located in, IDA PMID:11919189
- SRCIN1 (SRC kinase signaling inhibitor 1): located in, IDA PMID:14657239

Complexes and other annotated entities (5):
- ILK-PINCH-Parvin complex, LIMS1-PARVB variant: located in, NAS PMID:35089438
- ILK-PINCH-Parvin complex, LIMS1-PARVA variant: located in, NAS PMID:35089438
- ILK-PINCH-Parvin complex, LIMS2-PARVA variant: located in, NAS PMID:35089438
- ILK-PINCH-Parvin complex, LIMS2-PARVB variant: located in, NAS PMID:35089438
- Talin-1-Vinculin focal adhesion activation complex: located in, IDA PMID:15070891
